# Adrenocortical carcinoma

Organism: Homo sapiens
Source: Enrichr library Rare Diseases AutoRIF ARCHS4 Predictions
Set type: genes associated with a disease
Resource: https://amp.pharm.mssm.edu/geneshot/

Genes (200):
ABCC1 ABL1 ACIN1 ACTN4 ADIPOR2 AKT1 ALDH3A2 ALDH4A1 ANKRD52 ANO6 AOX1 APH1A APOA5 APOC1 ARFGEF2 ARHGEF11 ASXL1 ATRN ATXN2L AVPR1A BAG6 BLTP2 C2CD2 C3 C4A
C4B C7 C8A C8B CCAR2 CDC42BPB CERS2 CLTC CLUH CNOT1 COBLL1 CPB2 CTNNA1 CTNNAL1 CTNND1 CYP11A1 CYP11B1 CYP17A1 CYP21A2 DAG1 DDB1 DHCR24 DIDO1 DLST DNM2
EIF3B EIF4G1 EPB41L2 EPHX1 ERF ESYT2 F2 F7 FAM120A FDX1 FDXR FOSL2 FOXO4 FTCD GANAB GASK1B GATA6 GATAD2A GCN1 GLUD1 GNS GRAMD1B GTF3C1 H6PD HCFC1
HDLBP HNRNPL HNRNPU HNRNPUL1 HPR HS2ST1 HSD11B1 HSD3B2 HTT HUWE1 IL6ST INCENP INF2 INPPL1 INTS1 IPO7 ITGA9 ITIH1 KCNQ1 KDM5C KHNYN KHSRP LAMB2 LDLR LMNB2
LONP1 LRP5 LRRC59 LYVE1 MAP3K5 MAT1A MBL2 MCM3AP MGAT4B MLEC MOGS MST1 NAGLU NCAPD2 NDST1 NFE2L1 NID1 NOMO1 NOP9 NPC1 NPLOC4 NR1H4 NR1I2 NR5A1 NUCB1
NUP153 NUP205 NUP98 OAF ORM2 OSBP P4HB PAH PANK3 PCK2 PCNX3 PHRF1 PLCB3 PLG POR PRKDC PROC PRPF8 PRRC2A PTBP1 RAD23B RPTOR RRBP1 SCAP SCARB1
SEC16A SEC16B SEC61A1 SELENOP SENP3 SEPTIN9 SERPINA5 SERPINF2 SLC23A2 SLC39A14 SLC39A7 SLC4A2 SMARCD2 SMG5 SND1 SP1 SPTBN1 SRCAP SRRM2 ST3GAL4 STAR SULT2A1 SUPT6H SURF4 SZRD1
TAOK2 TBC1D2B TBC1D9B TBX3 TGFBR3 TGOLN2 TLN1 TM9SF3 TNS3 TRAPPC10 TRIM28 TRIP12 TRRAP TSKU U2AF2 UBE3C UBR4 UGGT1 UPF1 URB1 USP19 WDR81 ZC3H7B ZDHHC5 ZFP91
